# cytoplasm (part 2 of 2)

Organism: Xenopus tropicalis
Source: Gene Ontology annotations
Aspect: cellular component
Further genes annotated only to more specific terms: 3946
Evidence codes: IBA biological aspect of ancestor; IDA direct assay; IEA electronic annotation; ISO sequence orthology; ISS sequence or structural similarity

The contents of a cell excluding the plasma membrane and nucleus, but including other subcellular structures.

Genes annotated directly: located in, IEA | is active in, IBA, continued:
ubap2, ubap2l, ubash3b, ube4a, ube4b, ubr5, ubxn1, uchl1, uchl3, uckl1, ulk3, unc45b, upf1, upf3a, upf3b, usp21, vash1, vash2, vipas39, vps4a, vps4b, vrk1, wdr20, wdr6, wnk1,
wnk2, wnk3, wnk4, wwc3, wwp1, wwp2, wwtr1, XB5822256, XB5850668, XB5894820, XB5897337, xpo4, xpo5, xpo7, xpot, yap1, yrdc, ywhab, ywhaz, zpr1, zyx

Genes annotated directly: located in, ISS; IEA (97):
- abraxas2 (abraxas 2, BRISC complex subunit)
- adi1 (acireductone dioxygenase 1)
- afg2b (AFG2 AAA ATPase homolog B)
- alyref (Aly/REF export factor)
- arb2a (ARB2 cotranscriptional regulator A)
- babam1 (BRISC and BRCA1 A complex member 1)
- babam2 (BRISC and BRCA1 A complex member 2)
- batf (basic leucine zipper transcription factor, ATF-like)
- cfap300 (cilia and flagella associated protein 300)
- cirbp (cold inducible RNA binding protein)
- cops9 (COP9 signalosome subunit 9)
- cpeb3 (cytoplasmic polyadenylation element binding protein 3)
- crbn (cereblon)
- csnk1d (casein kinase 1 delta)
- ctnna2 (catenin alpha 2)
- dcun1d3 (DCN1, defective in cullin neddylation 1, domain containing 3)
- ddx1 (DEAD/H-box helicase 1)
- ddx6 (DEAD-box helicase 6)
- dis3l2 (DIS3 like 3'-5' exoribonuclease 2)
- dvl2 (dishevelled segment polarity protein 2)
- ecsit (ECSIT signalling integrator)
- eef1akmt3 (EEF1A lysine methyltransferase 3)
- egr1 (early growth response 1)
- elavl1 (ELAV like RNA binding protein 1)
- elp3 (elongator acetyltransferase complex subunit 3)
- eml4 (echinoderm microtubule associated protein like 4)
- etf1 (eukaryotic translation termination factor 1)
- fbxo5 (F-box protein 5)
- fbxo9 (F-box protein 9)
- foxo1 (forkhead box O1)
- hapstr1 (HUWE1 associated protein modifying stress responses)
- hdgfl2 (HDGF like 2)
- hint3 (histidine triad nucleotide binding protein 3)
- hnmt (histamine N-methyltransferase)
- ilf3 (interleukin enhancer binding factor 3)
- ints13 (integrator complex subunit 13)
- katnb1 (katanin regulatory subunit B1)
- khdc4 (KH domain containing 4, pre-mRNA splicing factor)
- kif11 (kinesin family member 11)
- lrrc23 (leucine rich repeat containing 23)
- lsm14a (LSM14A mRNA processing body assembly factor)
- mab21l2 (mab-21-like 2)
- macir (macrophage immunometabolism regulator)
- mael (maelstrom spermatogenic transposon silencer)
- mims1 (mitochondrial inner membrane scaffold 1)
- mkrn2 (makorin ring finger protein 2)
- naa20 (N(alpha)-acetyltransferase 20, NatB catalytic subunit)
- naa50 (N(alpha)-acetyltransferase 50, NatE catalytic subunit)
- nanos1 (nanos homolog 1)
- nap1l1 (nucleosome assembly protein 1 like 1)
- ncbp3 (nuclear cap binding subunit 3)
- nr6a1 (nuclear receptor subfamily 6 group A member 1)
- pabpc1l (poly(A) binding protein, cytoplasmic 1-like)
- pabpn1 (poly(A) binding protein, nuclear 1)
- patl2 (protein associated with topoisomerase II homolog 2)
- piwil2 (piwi-like RNA-mediated gene silencing 2)
- pou2f1 (POU class 2 homeobox 1)
- ppm1h (protein phosphatase, Mg2+/Mn2+ dependent 1H)
- prmt1 (protein arginine methyltransferase 1)
- psmc5 (proteasome 26S subunit, ATPase 5)
- psmg1 (proteasome (prosome, macropain) assembly chaperone 1)
- qtrt2 (queuine tRNA-ribosyltransferase accessory subunit 2)
- ranbp9 (RAN binding protein 9)
- rasef (RAS and EF-hand domain containing)
- rbm22 (RNA binding motif protein 22)
- rbm24 (RNA binding motif protein 24)
- rbm46 (RNA binding motif protein 46)
- ric8a (RIC8 guanine nucleotide exchange factor A)
- rtcb (RNA 2',3'-cyclic phosphate and 5'-OH ligase)
- sde2 (SDE2 telomere maintenance homolog (S. pombe))
- sepsecs (Sep (O-phosphoserine) tRNA:Sec (selenocysteine) tRNA synthase)
- septin2 (septin 2)
- setd3 (SET domain containing 3, actin N3(tau)-histidine methyltransferase)
- shfl (shiftless antiviral inhibitor of ribosomal frameshifting)
- skic8 (SKI8 subunit of superkiller complex)
- slc39a11 (solute carrier family 39 member 11)
- sox3 (SRY-box 3)
- steep1 (STING1 ER exit protein 1)
- stk4 (serine/threonine kinase 4)
- tbpl1 (TATA-box binding protein like 1)
- tent5b (terminal nucleotidyltransferase 5B)
- tes (testin LIM domain protein)
- thoc7 (THO complex 7)
- tifa (TRAF-interacting protein with forkhead-associated domain)
- tigar (TP53 induced glycolysis regulatory phosphatase)
- tmem196 (transmembrane protein 196)
- tmem258 (transmembrane protein 258)
- tnfaip1 (TNF alpha induced protein 1)
- usp10 (ubiquitin specific peptidase 10)
- usp15 (ubiquitin specific peptidase 15)
- usp47 (ubiquitin specific peptidase 47)
- wdr37 (WD repeat domain 37)
- xiap (X-linked inhibitor of apoptosis)
- zfp36l2 (ZFP36 ring finger protein-like 2)
- zic3 (Zic family member 3)
- znf574 (zinc finger protein 574)
- znf703 (zinc finger protein 703)

Genes annotated directly: located in, ISS (21):
- diablo (diablo, IAP-binding mitochondrial protein)
- vcp (valosin containing protein)
- slc30a7 (solute carrier family 30 (zinc transporter), member 7)
- setd1b (SET domain containing 1B)
- crip1 (cysteine-rich protein 1 (intestinal))
- irx3 (iroquois homeobox 3)
- wdr1 (WD repeat domain 1)
- mms19 (MMS19 homolog, cytosolic iron-sulfur assembly component)
- wtap (WT1 associated protein)
- flcn (folliculin)
- slc30a6 (solute carrier family 30 (zinc transporter), member 6)
- sox2 (SRY-box 2)
- slc30a5 (solute carrier family 30 (zinc transporter), member 5)
- ctdnep1 (CTD nuclear envelope phosphatase 1)
- eif2s1 (eukaryotic translation initiation factor 2 subunit alpha)
- wnt11 (Wnt family member 11)
- emc2 (ER membrane protein complex subunit 2)
- hdac3 (histone deacetylase 3)
- mapre1 (microtubule associated protein RP/EB family member 1)
- atxn10 (ataxin 10)
- klhl22 (kelch like family member 22)

Genes annotated directly: located in, ISS; IEA | is active in, IBA (35):
agtpbp1, airim, arih1, bap1, cars1, cdc123, cdin1, cluh, cnep1r1, dazl, dnaaf11, dstyk, dusp29, fbxl15, gdpgp1, grb2, ift20, impact, katna1, katnal2, klhl40, lin28a, mtmr1, mturn, pitpnc1,
prrc1, rgn, rmnd5a, rnf126, sephs1, spast, tesc, tnfaip8, ufm1, zcchc4

Genes annotated directly: located in, ISS | is active in, IBA (4):
sh3bp4, lrrc8e, cfl1, arl1

Genes annotated directly: is active in, IBA (1584):
ythdf2 pacsin2 dtymk snrpb card9 LOC101731483 gtpbp3 lmntd2 trim13 uba6 lipt1 adad1 MGC75752 vav3 hmbs LOC100036663 LOC116406540 LOC100490622 s1pr2 LOC116410947 btg5.3 recql5 LOC116412384 pabir2 cyp2c37
gna15 MGC69353 MGC69416 clpb dusp10.2 mdh2 bicc1 LOC101734839 LOC105947819 phkg1 hspa13 cyp2c8.2 LOC100485794 ocm4.2 dusp13b.3 apba1 LOC100486831 apbb3 cirop gpr119 LOC116406975 LOC101735228 neu3 eppk1 blnk
themis pttg1ip mid1 nmi ppp1r9al dynlt1 gnb4 cyp2a6.4 XB5947713 LOC116410493 pkr2 fscn2 nuak1 ugp2 phf24 mob2.2 LOC101730221 myo1d LOC116412350 pak6 raf1 nucks1 LOC101733517 XB5732280 LOC100486737
mapk15 sergef cyb5r4 lrrd1 lnx1 pnpla3 neff1 klhl10 c3h15orf40 picalm foxred1 camk2d LOC101731094 ppp4r1 hspb3 tubb4b mmut akt1 LOC100497432 LOC116407819 rbfox3 cpeb1 jmjd6 trex2 xpo1
ido2 lrrc58 intu tp53i13 LOC100144966 slbp fgf6 XB5832479 cdkn2c rcc1 LOC108648793 hook2 arhgef37 myh2 fgf14 LOC101733770 stmn1 ubxn6 asb3 LOC101732991 LOC100492375 stk35 ferry3 LOC100495408 vax2
nppb LOC100497159 gatd1 LOC116406972 arhgap27 chn2 anxa4 LOC100491404 exd2 LOC101730287 tbkbp1 mettl23 LOC100495065 LOC101732692 ubr4 fbxo25 ago3 cnr1 LOC105945483 ccnb2 fbp1 LOC105946896 LOC101732362 herc2 pvalb
LOC108645634 isoc1 pkm LOC100496857 LOC101734255 ubr1 pi4kb MGC76132 sfrp4 myl12b sec14l2 XB5761350 oaz1 fgf10 plaat1 XB5880541 mob3c XB5960519 lrriq4 npm2 cyp2f1l arhgap4 LOC116406967 hsp30d ppp1r16a
arl5c lrrc10 tuba5 LOC116406651 gas2l2 psph LOC100496569 cilk1 s1pr5 neu3.3 melk ahnak2 cdc25b hdhd2 csrp2 LOC105948370 cyp2k6.3 dnm3 ddhd1 dnajc6 LOC116410877 ipp dnaaf6 ccni mmaa
LOC100488890 zfand2a nsmf parp14.3 LOC100495391 arel1 fgf11 ipmk uck1 myh7b arl5a nostrin kank4 LOC116412229 cyp2f1 LOC116412251 LOC100495971 cyp2a6.6 cyp2b6 dusp19 gch1l LOC108645249 apobec2 dck hspb8
XB5866417 itpkb LOC100495094 LOC101730247 fgf23.2 XB5997770 LOC116407842 arap1 calhm4 LOC100493985 LOC116407776 camk1g asb16 eif2ak2 LOC101732101 cmpk2 ppic ppie lgals12 parp9 prkcql.11 rsu1 neu4 cdk2 kbtbd7
klhl30 pkia nrbp2 LOC116407991 vim LOC100170623 LOC108645390 kank1 frzb pgp enc1 ate1 dact3 cat prpsap1 LOC100497264 XB5872720 ccnf ccnj LOC116409704 parvg egln3 ago4 cyp2g1 arrdc1
LOC116407067 parp14 pfn2 mylk4 LOC100490531 tob2 ocm4.6 LOC116406964 LOC116408021 LOC116412310 gab3 des.2 tubb4a hook1 ywhae endov LOC116407992 LOC101732819 ppp1r1a cyp2w1 kctd17 gab1 cap1 gab2 LOC100492519
fbxo40 enc1.2 ccnb3 tubb3 cyp2f1.2 ina drg2 LOC116408051 agbl3 bfsp1 ctps2 cyp2j6l mdfic csrp1 senp6 myl11 ip6k2 znrf1 LOC116412044 LOC101735148 apba3 ppib LOC116406655 neu3.2 znrf2
klhl5 fgd6 ocm4.4 LOC100493584 lrch3 ak4 zfand2b ca7 LOC100485657 fgf16 LOC116406784 vrk2 ago2 kif6 isca1 lgsn lrrc8b dapk2 ky rspry1 tsen2 serbp1 rps6ka1 LOC116412413 capn8.5
sik3 gnb5 mylk3 azin2 LOC116406965 myo1h scel LOC116412420 grk1 XB5992703 csrp3 LOC116406782 lrrc69 kbtbd12 cdk14 kinx trim72 alkbh1 LOC101734218 tti1 pum2 trim59 rmdn2 LOC116410929 plec
nova2 ccna1 ppcs LOC100495552 LOC116411996 xnf7 pfn1 prps2 LOC101734050 fgd4 LOC101730955 lin28b itpkc cyp2d6 myo1e dusp23 actr5 LOC116406635 klhl25 il11 mtmr10 LOC100495736 lix1l ddx60 kif20a
map4k5 LOC116406636 mc2r xpo5.2 LOC101731023 LOC108645636 LOC100491749 spopl atg4b tube1 amn1 dnm1l lmntd1 psmd9 cyp2a6.2 aldh3a2 braf cdc25c odc1 LOC105947043 LOC116408059 ccnp fgf23 syne3 gnaq
ulk2 LOC116406835 ppp1r16b pih1d2 s1pr3 tuba1c lrrc8e.2 vps39 upf2 rgs22 LOC101731378 iscu LOC100486282 sphkap def6 rassf3 gsk3a ptpn2 LOC101730936 anxa11 shq1 arhgap40 lpar1 srsf9 uxs1
dynlt5 pxmp2 egln1 LOC116410992 acss2 nrk ripk3l.2 eps15 arhgef17 LOC100038305 rpgr klhl11 XB5880825 btg4 inpp5b msmp chat fgf5 myl7 LOC108648819 ahnak myh7 pfdn1 oscp1 brsk2
LOC116407766 dusp8 cdh3 gna14 map3k9 emilin2 mob4 gys1 LOC100498550 tubb ulk1 casp7 camkvl rnf19b LOC101730448 arhgef7 ptgs1 adarb2 fgf2 ccdc78 LOC100495598 bysl LOC116406634 gnat1 arhgap8
chek1 LOC100485004 fndc3a agk LOC100489862 nova1 XB5769266 macf1 ndrg3 lrrc61 cdk16 LOC101732166 myl2 LOC116411572 cast LOC116406873 mapkapk2 ccdc50 plaat4 prc1.2 pacsin1 araf srcin1 klhl23 akap12
LOC100498594 nme2 eif2ak3 azin1 btbd9 LOC100495200 LOC100495765 lrrc8d arf3 fbxl4 LOC105948302 carhsp1 dhx36 capn8.6 sco2 LOC100495980 LOC100145496 pitpnb capn14 ppif rffl arl11l trmt112 mylk2 tpd52
cyp2a6.5 sik1 ddhd2 poc1b fhit capn8 LOC101733866 gnal ca5a zmynd8 haspin cdc14b parva uchl5 mtmr6 tprg1l LOC108648817 grk4 plekhh2 gnai3 myo18b kntc1 arhgap12 XB5772073 arhgap28
brinp3 mtmr12 LOC116407994 sult5a1 anxa13 tubg1 prkcz LOC100486129 nktr ski LOC100488761 LOC116406955 samsn1 epg5 LOC100497374 eif2ak1 LOC116406451 LOC105945216 dynlt4 capn5 klhl18 grk6 gmppb stmn4 LOC100488597
mapk1 ppp4r1l stmn3 hspa5 XB5961859 LOC116410952 gcg.2 asrgl1 hspa8 gnai1 zmynd19 LOC100498128 smpd3 optn ssh1 msrb3 nudc parp14.2 hpgd agbl5 LOC101732328 fcho2 zng1b chkb cnp
LOC100498433 phkg2 cnr2 wars1 kctd2 ppp4r2 rimkla ptpn3 tln2 LOC100494858 LOC100495690 gadl1 MGC79725 necab2 hook3 lims1 LOC100491773 srrd fgf9 cyp2a13l myo5a cdk18 lrrc41 LOC116411710 mark1
prkag2 rhobtb3 ppil6 apbb1 flacc1 pcmt1 LOC116410902 klc1 cmya5 LOC116406747 mak lrrc57 ak3 parp4.3 ocm4.3 arpc2 mtmr11 mc4r prps1 LOC101735020 LOC116412410 onecut2 fthi pik3c2g oaz2
hsp30e ntmt2 limk2 zc3h14 ccnb1.2 myh15 vrk3 asb2 myh8 limk1 skor1 LOC116406786 LOC105947701 pnpla2 pitpnb.2 LOC101734833 btg5 brsk1 tesk1 gad2 chek2 plpbp gal.2 gnaz rnf19a
LOC100495638 srsf5 fbxw7 klhdc3 dusp16 mapk13 ppp1r1c LOC116406971 apba2 mapk12 mtif2 nudcd3 cpox pnpla4 zar1l prxl2b LOC101733330 ptar1 gchfr ubl5 cry2 cyp2r1 rmdn1 kbtbd2 plk3
chac1 cth twf1 gpr6 anxa1.2 mc5r trmt9b kif22 arl14 lrrc8a sncg uba3 marcks aspscr1 bend5 pqbp1 LOC116412353 LOC100490567 sult4a1 ywhaq LOC116411063 cdc25a XB5760632 prc1 frat2
fancd2os pnpla1 tsnax cyp2k6.2 ocm3 capn6 lrrc40 vav1 klc4 camk2b LOC100487577 LOC105947157 jmjd4 LOC116410377 arhgap39 arl6 capn12 twf2 ripk3 LOC116410537 LOC116411993 LOC116411592 card14 dnm2 LOC116408597
sash3 LOC100495359 traf4 sult6b1.5 tln1 LOC116410387 LOC100485144 fdxacb1 trim69 qprt rsrc1 LOC100493774 LOC496693 LOC108645372 mknk1 LOC116412329 cntrl MGC108322 pkmyt1 ca2 bag5 kbtbd8 csad mob1b pik3c2b
arl3l2 fbp2 ovca2 tubb2b ttc12 LOC116406969 klhl38 ufc1 XB5953084 MGC147490 fign nedd8 cps1 tlr12 nrip2 LOC116407826 trim67 fhod1 cryab dst ahnak3 espnl LOC100495968 shtn1 ripply2
LOC100490663 LOC101731405 rufy3 tasp1 ankk1 LOC116410975 dzip1 LOC100485259 LOC116407669 pidd1 hunk macc1 LOC105947943 LOC116410949 LOC100492437 lrsam1 gan LOC105948306 vwa8 bnipl LOC116406970 trim62 ndufa10 unc45a dcaf5
agap3 pum1 sertad2 s100p hsh2d akt2 btg5.2 psmd12 fbxo3 srsf5a avl9 LOC116407962 naga srsf6 pabir3 mcf2 ctnnd2 dna2 trim69.2 ilk ncf4 cyp2e1.2 reps2 ca13 LOC101733172
ocm arhgap18 LOC108648942 ccna2 hes5.3 mapk14 LOC108648246 cyp2k4 dyrk3 senp7 LOC100491706 LOC116410955 sephs3 plk5 mpdz pawr hspa2 mtmr4 mapkap1 LOC101733987 LOC100495047 tpd52l1 LOC100488959 fgf19 LOC105948124
suco lix1 LOC116407755 mpv17 pus3 LOC101734323 cdc7 LOC108648813 disp3.2 eef1g cst3 cdc27 thnsl1 naca rgs6 gpr12 nuak2 LOC101734217 pskh2 prkag3 klhl8 ankhd1 lyplal1 XB964897 ppp2r1a
myo1f ppp1r9a dguok loxl2 LOC116410376 LOC100494741 LOC108648340 brinp2 fgd1 rasd1 sh2d6 rock2 blvrb LOC108645398 hdc kif28 npm3 mapk11 anxa10 dusp4 lrrc10b btg2 cfl2 cdadc1 fgf4
cdca4 myef2 LOC116406966 usp2 khsrp capn15 LOC100496047 LOC116412446 actg1 pfdn6 wrn itpka ythdf3 LOC100488610 ythdf1 LOC105946713 ttc17 sec23ip noxo1 ddias parp10 rassf2 mapk8ip3 LOC101730649 stk16
fdps lrch4 cyp2j6 blm ywhah pfdn2 kif9 arg2 pcf11 msra capn9 LOC100494435 spats2l ankrd55 cyp2c8 LOC100485974 plk1 hspa9 LOC101733647 LOC100498318 arl11 casp9 mthfsd ppp1r9b gadd45g
lrrc28 LOC116410327 vav2 dlgap5 ankle1 rps6ka3 arhgap29 LOC100491162 LOC116408600 hint2 sorbs1 arhgef6 LOC105947503 chac2 zar1 nefm iqcg LOC733735 ccdc88b nim1k LOC100492691 pik3c3 tuba1al nmrk1 hps5
pp2d1 LOC116406968 LOC101730654 LOC100497128 LOC116411660 hspa1l LOC100493406 asb14 gamt XB5812047 cdc14a sult6b1.4 LOC100495879 rcan2 ccne1 tuba1cl.2 cul2 LOC100497498 LOC116410990 tesk2 necab1 LOC108645269 LOC116410522 napepld LOC101730406
LOC100497899 tnfaip8l3 spag8 fgf22 samd9l LOC116406942 XB5919979 LOC100495212 ubr3 arl2 cdk2ap1 LOC116408057 kctd5 LOC100498039 pcyt2 syap1 kbtbd3 map4k4 rps6ka2 prdx5 arrdc2 agbl2 msra.2 crnkl1 fbxo38
capn13 tubb1 LOC100497808 stox1 hddc2 ntmt1 fgf13 hif1an LOC100498287 dcp2 pklr arhgap9 LOC116411656 myh13 gla LOC100498184 LOC100490986 XB5887600 LOC100494804 sh3bp5l espl1 LOC100492960 myh3 LOC101734398 sh2d2a
bora rnf34 ttll12 pjvk cyp2a6.3 MGC147117 fgf12 LOC116407989 ak9 LOC108645673 klhl28 ccdc40 LOC116407752 ptgs2 mark2 LOC101733778 anxa3 LOC100489207 chka rcan1 arl5b tob1 pkp3 tuba8 mtor
zmynd10 LOC100490836 ghdc LOC108644463 LOC100490339 LOC116408029 spata2l anxa9 dennd11 LOC108645640 uba1 nell2 mknk2 dph7 naa80 cyp2c8l pald1 arih2 hspb2 anxa7 cdkn2b myo1a LOC100497516 myh4 dock4
LOC116407822 rmdn3 rufy2 srxn1 ripor1 fhod3 myg1 rgs9 klhl31 rgcc LOC105947584 lpar2 glcci1 prx nmrk2 ubr2 LOC100144974 nme4 LOC116408223 klhl29 ropn1l trim50 LOC116410523 wdtc1 arrdc4
LOC105945137 LOC594891 cyp2a6.8 zar1l2 myo1e.2 pttg1ip2 lrrc2 dhps styxl2 tk2 cdk5r2 pik3c2a dapk3 LOC100485637 sertad1 arl3 tuba1cl.3 LOC100496148 dclk2 stox2 rock1 espn myo5c LOC100494106 camkv
aass LOC100494223 LOC101733194 LOC100145285 mthfs mlkl rpia dnajc21 numb map3k10 fgf8 trim54 arhgap19 LOC100496269 pak4 gnao1 LOC548589 cd2ap LOC101731396 mink1 LOC101734765 gnai2 gnb1 rps6ka4 fth1
cry4 mpv17l2 dnajc12 LOC101731886 LOC116406874 LOC100491113 LOC101733314 LOC100485429 themis2 arf1 rilpl1 tubb6 lgals8 LOC101733311 wdr11 tyw2 LOC116412225 rptor LOC100496285 sult6b1l cyp2j2 LOC116407512 minpp1 hps3 capn10l
marchf1 mios dctd fubp3 ppp2r1b prkra mtmr3 csnk2b LOC100496184 LOC100145323 ip6k1 tpd52l2 XB5848842 LOC116412407 cyp2ac1 plk2 impact-B gnb3 dusp1 ppig rabggta myl10 srgap3 fnta odad4
acadm pdcl3 hlcs ctps1 capn8.3 LOC100487104 fzd7 LOC108648112 tubz1 acadl cyp2k1.7 fgd3 LOC116410991 LOC116409475 LOC101730386 cyp2w1l btg3 mos fez2 zfand1 cdk2ap2 crkl mtmr9 spats2 etnk1
gmppa dclk3 ocm4 ripk3l LOC100491693 gas7 lrr1 lrch1 ccdc125 LOC116411774 mbtps2 cyp2c19 dynlt2b LOC100492165 cyp2k1.3 cat.2 fkbp6 sult6b1.3 fez1 pdpr cdk5r1 tnik acbd5 dusp5 klhl6
LOC101731511 meioc.2 sertad3 taok2 lpar3 mob3b ywhag LOC105946907 arf4 LOC100494900 dck.2 smpd5l MGC75753 gadd45b polg2 evpl agap2 myh9 tprg1 chodl LOC100489058 phyhip LOC108644478 wee1 LOC116407520
pih1d1 hnrnpm LOC101731454 tuba4a fbxl13 cactin fscn1 LOC116410375 arhgap1 camk2g ccne2 uck2 patj arrb1 LOC116412098 recql marchf8 lgmn psat1 LOC116410899 LOC116411776 LOC108647598 dnmt3a LOC108645698 qdpr
myo19 LOC116407745 ccnb1 ccni2 s100a11 LOC100488106 rbm45 pkp4 LOC108648901 LOC105945141 XB5901519 parvb LOC101732395 btg1 fggy LOC101730772 hspa1b wee2 klhl35 rnf146 prkci LOC100488442 fubp1 LOC116412228 dcaf6
LOC100485739 hspa1a trmt9bl LOC100216114 LOC116406960 glmn tuba1b dnm1 cat.3 pdcl gnat2 LOC108647647 s1pr4 nudcd2 LOC101733468 grk5 dnajc9 nacad cdc16 anxa2 LOC116411657 ptpdc1 ppia prkag1 nefl
egln2 ak7 fgd5 LOC100491603 ptpn4 LOC101734907 map4k3 mpv17l LOC101732279 LOC100486532 dus2 adarb1 gadd45a myl9 pkib trim63 LOC101732794 XB5950266 fgf20 LOC105945763 pskh1 aldh3b4 LOC101730218 LOC100493121 rnf115
gad1.2 reps1 ocm4.5 akt1s1 kank3 sult6b1.2 anxa1.3 grap whamm magi3 parg tnfaip8l2 mcf2l2 cfap65 perm1 LOC116410878 lrrk1 plaat3 fbxl20 fam193b marf1 adgrv1 LOC100495090 spop ccnb5
LOC108648814 LOC100485711 efs cavin4 cyp2a6.7 hspb7 ssh2 hint1 LOC100491906 neu1 tubal3 XB5728872 zbp1 synj2 dstn wdr7 rps6ka6 noxo1.2 mkln1 LOC116409467 cdk5 lrch2 anxa5 LOC101731435 LOC100486598
stk33 grk7 klhl21 LOC116408872 mc1r ddc XB5798854 myo1c fcho1 pitpnm2 wdr72 gas2l1 LOC116408587 gbe1 ssh3 nme3 gak klhl4 cdk7 opa1 LOC116406538 ak2 aldh3b1 cyp2k4.4 nrip3
mob1a fasn klhl41 skor2 grap2 clmn cyp2u1 gtpbp6 adad2 acad11 cpap ptpn1 card11 basp1 LOC116407815 mob3a habp4 gad1 LOC101735024 XB990108 map4k1 prph cdk15 skil vcl
klhl2 LOC101732325 fgf3 acbd4 LOC108648262 LOC101733151 tuba1l inpp4b parp4 necab3 th2 pomp c2h1orf116 cmtr1 sh2d3c herc6 snrk LOC101730464 capn10 LOC100490294 hsp70 arf11l.2 LOC100495802 KIAA1217 exd3
LOC116406863 spg11 cyp2k1.8 prpsap2 mc3r cdh2 camk2a akap11 prpf19

Shown not to apply (1):
- pm20d2 (peptidase M20 domain containing 2): is active in, IBA

Identifier: GO:0005737
Parent terms: is a cellular anatomical structure; part of intracellular anatomical structure
Child terms with annotated genes: cytoplasmic ubiquitin ligase complex (1); protein phosphatase type 1 complex (14); cytoplasmic exosome (RNase complex) (10); cytoplasmic cyclin-dependent protein kinase holoenzyme complex (2); phagophore assembly site (29); mitochondrion (1109); vacuole (378); endoplasmic reticulum (1077); endoplasmic reticulum-Golgi intermediate compartment (48); Golgi apparatus (866); cytosol (1176); eukaryotic translation initiation factor 2 complex (5); eukaryotic translation initiation factor 2B complex (5); eukaryotic translation initiation factor 3 complex (13); eukaryotic translation elongation factor 1 complex (2); nascent polypeptide-associated complex (3); cytoplasmic microtubule (43); neurofilament (1); cell cortex (136); acetolactate synthase complex (1); phosphorylase kinase complex (6); protein farnesyltransferase complex (2); Rab-protein geranylgeranyltransferase complex (3); phenylalanine-tRNA ligase complex (2); eukaryotic translation initiation factor 4F complex (8); sarcoplasm (38); glutamate-cysteine ligase complex (2); translation release factor complex (2); membrane coat (63); SNARE complex (40); SCAR complex (10); PAN complex (2); cytoplasmic vesicle (1010); N-terminal protein acetyltransferase complex (9); mitochondrial cloud (1); Atg12-Atg5-Atg16 complex (3); proteasome storage granule (2); methylosome (1); pICln-Sm protein complex (5); SMN-Sm protein complex (11); cytoplasmic ribonucleoprotein granule (119); UFD1-NPL4 complex (1); microbody (112); RAVE complex (3); contractile muscle fiber (123); tricarboxylic acid cycle heteromeric enzyme complex (9); electron transfer flavoprotein complex (2); perinuclear region of cytoplasm (150); signal recognition particle (6); Ski complex (3); germ plasm (19); phagophore (3); FHF complex (2); cytosolic translation preinitiation complex (17); WASH complex (5); phosphopantothenoylcysteine decarboxylase complex (1); ciliary plasm (124); dense body (3); cytoplasmic region (9); calpain complex (1)
